Organism: Homo sapiens
Source: Harmonizome dataset PFOCR Pathway Figure Associations 2024
Set type: pathway
Association: protein-pathway associations extracted from figures in published literature
Measurement: association by literature curation

Genes (16):
ATF2, CCL2, CPN2, EGFR, FADD, MTOR, PTEN, RAC1, RHO, ROCK1, SRC, STAT3, TGFB2, TRADD, TRAF2, UNK

Gene set: PMC10968836__F5
TRAIL-induced non-canonical pro-tumoral signalling via DR5 secondary complex formation (Pathway Figure Optical Character Recognition, )
Study: PMC10968836
Link: https://pfocr.wikipathways.org/figures/PMC10968836__F5.html
